Disease: cataract 6 multiple types
Species: Homo sapiens
Database: GenCC gene-disease validity submissions
Identifier: MONDO:0007288

Genes (1):
- EPHA2 (EPH receptor A2): moderate (autosomal dominant, Ambry Genetics); strong (autosomal dominant, Labcorp Genetics (formerly Invitae)) PMID:9002669 PMID:19005574; definitive (autosomal dominant, G2P) PMID:19005574 PMID:19306328; strong (autosomal dominant, PanelApp Australia) PMID:19005574 PMID:19306328
